# il4r

Organism: Homo sapiens
Source: Harmonizome dataset GeneRIF Biological Term Annotations
Set type: biological term
Association: gene-biological term associations from literature-supported statements describing functions of genes
Measurement: association by literature curation

Combining with interleukin-4 and transmitting the signal from one side of the membrane to the other to initiate a change in cell activity. (Gene Ontology, GO_0004913)

Genes (24):
CCL26 CCL5 CD14 IFNGR1 IL10RA IL12RB1 IL13 IL13RA1 IL13RA2 IL17A IL1B IL4 IL4R JAK3 MS4A2 PIBF1 PTPRE RAD50 STAT6 TBXA2R TGFBR1 TLR4 TLR9 TNF
